HEY2 (hes related family bHLH transcription factor with YRPW motif 2)
Homo sapiens, ChEA3 tissue library, other lower GI

Content: genes co-expressed with the factor in samples of this tissue

Co-expressed genes (300):
MSX1, OFD1, DLX6, SOX17, SULT2B1, LPAR3, SLC26A4, DLX5, CCDC170, SPAG8, ARMC3, HMGB3, DYNC1I1, BCAP29, CFAP65, NPDC1, CCDC146, KIF27, SNTN, STXBP6, CFAP100, KCNG1, RNF8, WFDC2, HEY1,
METAP1, DNAI1, ODAD4, MNS1, DNAI2, SRRM1, HMGN3, ENTREP1, CIMIP2C, SVIP, SPDEF, DNAI7, KRT8P28, SPA17, SORBS2, ZNF528, ANKRD66, CFAP53, FAM174B, DNAJB13, MT-ND4L, CAPSL, SIAH3, CCDC81, FOLR1,
LRRC46, TEKT2, RIIAD1, FAM81B, RSPH1, RP3-454G6.2, TMEM190, STX18, HOATZ, SMIM22, COA8, CCNO, NME7, DNALI1, CETN2, NEK5, CIMAP3, ZBBX, WDR77, DRC1, ALPL, FHAD1, FOXA2, THEM4, C21orf58,
CRACR2B, ANKFN1, ZNF474, ZMYND10, SPAG17, DRC11, ARHGAP8, CFAP276, CIMIP1, LCN12, LRRC23, RHPN1, AK7, STX19, RNF183, TEKT1, FARSB, PPA1, SLC46A2, ENKUR, RNASET2, CLXN, DNAAF11, HOXB3, CAPS,
NDUFC2, MPPED2, MAPK15, DRC5, MT-ND3, CFAP96, CKMT2, IFT27, MPHOSPH10, CFAP210, CBX3, PIERCE1, DMKN, SOX7, ARRDC1, SPOUT1, HOXB7, IFT54, CFAP144, SYBU, ERLEC1, RSPH4A, NAV2, MORN2, LIMCH1,
CFAP107, GCNA, CITED4, WDR93, TRMT10A, CFAP126, CFAP45, GMNN, PCDH7, TMSB10, HMGN5, ACP6, ATP8B3, LYRM7, EFCAB12, GNG11, CCN3, RIBC2, VWA3B, KRTCAP3, ASRGL1, TAF1D, CPM, PCP2, PLPP2,
HINT3, SPMIP6, PIR, PCDHA5, JHY, CEBPZOS, OCIAD2, DNAI3, FAM216B, DNAH3, MAGI1, TPPP3, DYNLRB2, DNAAF3, SPAG4, KCTD1, LRMDA, AC004381.6, SRARP, CFAP119, CFAP95, IL20RA, CFAP46, CCDC78, ZNF321P,
MFSD2A, FRMPD2, ENDOG, ILDR1, CREB3L4, TIMCC, PRR15, LDLRAD1, HOXB4, STOML3, RSPH14, FAM120B, EPB41L2, PRP4K, AP1S3, MOGAT1, TSTD1, DRC7, PTPN2, AKAP14, CCDC191, CIBAR2, CFAP251, DYNC2I1, VMAC,
CFAP57, TTC23L, CNOT11, OMG, SAXO4, PAAF1, SPATS2, MORN5, ERMN, MAP3K19, CSRP2, SHISA8, DRC3, ABRACL, LRRIQ1, RNF208, NAPSB, FBXL8, DARS1, PDLIM1P4, KCNE1, TEC, GNAS, CTH, CARS2,
SYCE1L, UPF3A, FBXO16, CCDC17, RSPH9, SYTL1, DYDC2, DENND2C, TUBA4B, RP11-710M11.1, TEKT4, DRC12, ATP6V0E2, KCNRG, LRTOMT, SUDS3, CROCC2, CIMIP6, RP11-467J12.4, CHAF1A, FYB2, ACOX3, NPAS3, DRC9, ANAPC16,
BASP1P1, CLGN, DNAL1, AC006978.6, NKPD1, ERICH5, GGCT, CCDC34, EBAG9, DUOXA1, NUDT17, OVGP1, TNNC1, EMX2, CCDC40, AFMID, ANKUB1, SLTM, TMEM192, NME5, FOXJ1, ARGLU1, MYCBP, CRIP2, TPD52L1,
NFXL1, MUC1, HMGN1P38, RPF2, CETN3, DNAAF4, CFAP52, TMEM161B, CYB5A, COX17, TUBB4B, RIBC1, CFAP77, HSBP1, EYA2, VWA3A, ELAPOR1, PLEKHB1, SPEF2, EFCAB10, EME1, DNAH10, TIPE1, IL5RA, CIMIP2A
